Organism: Homo sapiens
Source: Harmonizome dataset DisGeNET Gene-Disease Associations
Set type: disease
Association: gene-disease associations curated from genetic association studies
Measurement: genetic association by data aggregation from genome-wide association and other genetic association studies

Genes (8):
PRTN3, SYT1, RELA, C5AR1, UBB, GORASP1, WNK1, HMGB1

Set: Bronchopneumonia
A pneumonia involving inflammation of lungs that begins in the terminal bronchioles, which become clogged with thick mucus that forms consolidated patches in adjacent lobules. It is caused by bacteria and viruses. (Human Disease Ontology, DOID_12375)
Link: https://www.disgenet.org/browser/0/1/0/C0006285
